# Increased Plasma Cell Number MP:0008097

Organism: Mus musculus
Source: Enrichr library MGI Mammalian Phenotype Level 4 2024
Set type: genes associated with a phenotype
Resource: http://www.informatics.jax.org/

Genes (34):
- Ptprc (protein tyrosine phosphatase receptor type C)
- Jak1 (Janus kinase 1)
- Was (Wiskott-Aldrich syndrome)
- IGHA1
- Cog6 (component of oligomeric golgi complex 6)
- Fasl (Fas ligand)
- Ets1 (Ets proto-oncogene 1, transcription factor)
- Prkdc (protein kinase, DNA activated, catalytic polypeptide)
- Rasgrp1 (RAS guanyl releasing protein 1)
- Pld4 (phospholipase D family member 4)
- Rassf5 (Ras association (RalGDS/AF-6) domain family member 5)
- Tlr7 (toll-like receptor 7)
- Lilrb4a (leukocyte immunoglobulin-like receptor, subfamily B, member 4A)
- Il2rb (interleukin 2 receptor, beta chain)
- Fbn1 (fibrillin 1)
- Fas (Fas cell surface death receptor)
- Lyn (Lyn proto-oncogene, Src family tyrosine kinase)
- Tnip1 (TNFAIP3 interacting protein 1)
- Tank (TRAF family member-associated Nf-kappa B activator)
- Arpc1b (actin related protein 2/3 complex, subunit 1B)
- Ptpn6 (protein tyrosine phosphatase, non-receptor type 6)
- Zc3h12a (zinc finger CCCH type containing 12A)
- Madcam1 (mucosal vascular addressin cell adhesion molecule 1)
- Efhd2 (EF hand domain containing 2)
- Il2 (interleukin 2)
- Fen1 (flap structure specific endonuclease 1)
- Ighm (immunoglobulin heavy constant mu)
- Cttnbp2 (cortactin binding protein 2)
- Trex1 (three prime repair exonuclease 1)
- Lat (linker for activation of T cells)
- Il10 (interleukin 10)
- Ifih1 (interferon induced with helicase C domain 1)
- Esr1 (estrogen receptor 1 (alpha))
- Cebpe (CCAAT/enhancer binding protein epsilon)
